Cell type: Macrophage, Peripheral blood
Species: Mus musculus
Database: CellMarker 2.0
Cell Ontology: CL:0000235
Papers: Humanized mice reveal a macrophage-enriched gene signature defining human lung tissue protection during SARS-CoV-2 infection. Cell reports 2022 (PMID 35421379)
Tissue: Peripheral blood
Condition: normal

Marker genes (3):
- Cd163 (CD163 antigen): experiment (PMID 35421379)
- Hck (Hck proto-oncogene, Src family tyrosine kinase): experiment (PMID 35421379)
- Slc9a9 (solute carrier family 9 (sodium/hydrogen exchanger), member 9): experiment (PMID 35421379)
